congenital merosin-deficient muscular dystrophy 1A
Homo sapiens, Alliance of Genome Resources disease annotations

A congenital muscular dystrophy characterized by autosomal recessive inheritance of muscle weakness that is apparent at birth or in the first 6 months of life and frequent development of periventricular white matter abnormalities that has material basis in homozygous or compound heterozygous mutation in the LAMA2 gene on chromosome 6q22.

Identifier: DOID:0110636
Synonyms: CMD1A; congenital muscular dystrophy due to laminin alpha2 deficiency; LAMININ ALPHA 2-RELATED DYSTROPHY; MDC1A; merosin-deficient congenital muscular dystrophy; merosin-negative congenital muscular dystrophy
Parent terms: is a congenital muscular dystrophy; is a autosomal recessive disease
Evidence codes: IAGP association of genotype and phenotype; IEA electronic annotation

Associated genes (1):
- LAMA2 (laminin subunit alpha 2): implicated via orthology, IEA based on Lama2 (Mmu), lama2 (Dre) | implicated, IAGP
